Cell type: Naive B Cell, lymph node
Species: Homo sapiens
Database: Human Reference Atlas ASCT+B tables
Located in: Primary Follicle; Mantle Zone
Organ: lymph node
References: Hsu SM, Jaffe ES. Phenotypic expression of B-lymphocytes. 2. Immunoglobulin expression of germinal center cells. Am J Pathol. 1984 Mar;1143:396-402. PMID: 6364822; PMCID: PMC1900414.

Gene markers (6):
IGHD HLA-DRA FCER2 SELL CD19 MS4A1

Protein markers (12):
CD45RA+, BCL2+, CD20+, CD1c+, HLA-DR+, IgD+, IgM+, CD27-, CD23+, CD10-, CD21+, CD38+
